Organism: Homo sapiens
Source: miEAA, miRTarBase mature

microRNAs (17):
- hsa-miR-1278
- hsa-miR-1285-3p
- hsa-miR-2861
- hsa-miR-3187-5p
- hsa-miR-326
- hsa-miR-330-5p
- hsa-miR-3664-5p
- hsa-miR-3667-3p
- hsa-miR-378g
- hsa-miR-4486
- hsa-miR-4714-5p
- hsa-miR-514a-5p
- hsa-miR-5189-5p
- hsa-miR-612
- hsa-miR-6734-3p
- hsa-miR-6860
- hsa-miR-6883-3p

microRNA set: BCAS3
